Organism: Homo sapiens
Source: Harmonizome dataset GeneRIF Biological Term Annotations
Set type: biological term
Association: gene-biological term associations from literature-supported statements describing functions of genes
Measurement: association by literature curation

Genes (38):
ADRB2, ANXA1, AVP, AVPR1A, AVPR2, CAV1, CD38, CEBPA, EGFR, GHRL, GRK6, IL1A, KISS1, LNPEP, MALAT1, MTNR1A, MTNR1B, NFATC1, NOS2, NOS3, NPPA, NPY, OXT, OXTR, PLA2G6,
PNOC, PPARGC1A, PRL, PTGFR, RAB4A, RAB5A, RELA, RGS2, SHBG, SLC6A4, SRD5A1, SYT4, TRPC3

Gene set: oxytocin
A cyclic nonapeptide hormone with amino acid sequence CYIQNCPLG that also acts as a neurotransmitter in the brain; the principal uterine-contracting and milk-ejecting hormone of the posterior pituitary. Together with the neuropeptide vasopressin, it is believed to influence social cognition and behaviour. (Chemical Entities of Biological Interest Ontology, CHEBI_7872)
